# negative regulation of fatty acid oxidation (GO:0046322)

Organism: Gallus gallus
Source: miEAA, GO Annotations indirect mature

microRNAs (1):
- gga-miR-221-3p
